Organism: Rattus norvegicus
Source: miEAA, GO Annotations indirect mature

microRNAs (2):
- rno-miR-378a-5p
- rno-miR-378a-3p

microRNA set: cerebellum structural organization (GO:0021589)
